autosomal recessive nonsyndromic deafness 48
Caenorhabditis elegans, Alliance of Genome Resources disease annotations

An autosomal recessive nonsyndromic deafness that has material basis in mutation in the CIB2 gene on chromosome 15q25.

Identifier: DOID:0110505
Synonyms: autosomal recessive deafness 48; AUTOSOMAL RECESSIVE NONSYNDROMIC HEARING LOSS 48; DFNB48
Parent terms: is a autosomal recessive nonsyndromic deafness
Evidence codes: IEA electronic annotation

Associated genes (1):
- calm-1 (EF-hand domain-containing protein): implicated via orthology, IEA based on CIB2 (Hsa), Cib2 (Mmu)
